microRNA set: Synthesis of bile acids and bile salts via 7alpha-hydroxycholesterol
Species: Homo sapiens
Database: miEAA, miRPathDB Reactome mature

microRNAs (2):
- hsa-miR-647
- hsa-miR-662
